# renal cell carcinoma

Organism: Homo sapiens
Source: Harmonizome dataset GWASdb SNP-Phenotype Associations
Set type: phenotype
Association: gene-phenotype associations by manual GWAS curation
Measurement: genetic association by data aggregation from genome-wide association and other genetic association studies

A renal carcinoma that has_material_basis_in the lining of the proximal convoluted renal tubule of the kidney. (Human Disease Ontology, DOID_4450)

Genes (79):
- EPAS1 (endothelial PAS domain protein 1)
- ITPR2 (inositol 1,4,5-trisphosphate receptor type 2)
- ZEB2 (zinc finger E-box binding homeobox 2)
- SCARB1 (scavenger receptor class B member 1)
- PDZD2 (PDZ domain containing 2)
- CEP85L (centrosomal protein 85L)
- USP10 (ubiquitin specific peptidase 10)
- APBA2 (amyloid beta precursor protein binding family A member 2)
- TMEM44 (transmembrane protein 44)
- KAT2B (lysine acetyltransferase 2B)
- LINC00189 (long independently transcribed non-coding RNA 189)
- DCC (DCC netrin 1 receptor)
- ABCC1 (ATP binding cassette subfamily C member 1 (ABCC1 blood group))
- FARP1 (FERM, ARH/RhoGEF and pleckstrin domain protein 1)
- CACNA1C (calcium voltage-gated channel subunit alpha1 C)
- OGFRL1 (opioid growth factor receptor like 1)
- FRMD8 (FERM domain containing 8)
- ASCC2 (activating signal cointegrator 1 complex subunit 2)
- PCSK6 (proprotein convertase subtilisin/kexin type 6)
- IQSEC3 (IQ motif and Sec7 domain ArfGEF 3)
- MAN1B1 (mannosidase alpha class 1B member 1)
- SHROOM3 (shroom family member 3)
- LOC146513
- MIR99AHG (mir-99a-let-7c cluster host gene)
- CNTN4 (contactin 4)
- ZMYND15 (zinc finger MYND-type containing 15)
- TTYH1 (tweety family member 1)
- LOC100507195
- BTNL2 (butyrophilin like 2)
- ALKBH6 (alkB homolog 6, nucleotide demethylase)
- DOCK1 (dedicator of cytokinesis 1)
- CLIP3 (CAP-Gly domain containing linker protein 3)
- SRGAP1 (SLIT-ROBO Rho GTPase activating protein 1)
- PTPRO (protein tyrosine phosphatase receptor type O)
- PAQR5 (progestin and adipoQ receptor family member 5)
- GPA33 (glycoprotein A33)
- ADARB2 (adenosine deaminase RNA specific B2 (inactive))
- AIFM2 (AIF family member 2, ferroptosis suppressor)
- SP100 (SP100 nuclear body protein)
- KCNJ6 (potassium inwardly rectifying channel subfamily J member 6)
- GTSF1 (gametocyte specific factor 1)
- RNF168 (ring finger protein 168)
- FAM13A (family with sequence similarity 13 member A)
- DPH6 (diphthamine biosynthesis 6)
- FOXP1 (forkhead box P1)
- MRPL23 (mitochondrial ribosomal protein L23)
- ARHGEF10 (Rho guanine nucleotide exchange factor 10)
- PPA2 (inorganic pyrophosphatase 2)
- DLG2 (discs large MAGUK scaffold protein 2)
- PRKN (parkin RBR E3 ubiquitin protein ligase)
- GNAI1 (G protein subunit alpha i1)
- NUDT3 (nudix hydrolase 3)
- PITPNM3 (PITPNM family member 3)
- DOCK5 (dedicator of cytokinesis 5)
- CDH23 (cadherin related 23)
- DGKI (diacylglycerol kinase iota)
- TMEM222 (transmembrane protein 222)
- CEP128 (centrosomal protein 128)
- DAB1 (DAB adaptor protein 1)
- PKHD1 (PKHD1 ciliary IPT domain containing fibrocystin/polyductin)
- GABRB1 (gamma-aminobutyric acid type A receptor subunit beta1)
- AADACL3 (arylacetamide deacetylase like 3)
- ARID1A (AT-rich interaction domain 1A)
- INSC (INSC spindle orientation adaptor protein)
- LOXHD1 (lipoxygenase homology PLAT domains 1)
- MARCHF1 (membrane associated ring-CH-type finger 1)
- MTHFR (methylenetetrahydrofolate reductase)
- SLIT3 (slit guidance ligand 3)
- MROH2A (maestro heat like repeat family member 2A)
- RAI1 (retinoic acid induced 1)
- MTUS1 (microtubule associated scaffold protein 1)
- ADGRB3 (adhesion G protein-coupled receptor B3)
- SASH1 (SAM and SH3 domain containing 1)
- ONECUT2 (one cut homeobox 2)
- GPR17 (G protein-coupled receptor 17)
- AXIN2 (axin 2)
- ZC3HC1 (zinc finger C3HC-type containing 1)
- DNAH12 (dynein axonemal heavy chain 12)
- TMEM132D (transmembrane protein 132D)

Link: http://jjwanglab.org/gwasdb/gwasdb2/gwasdb2/go_trait/HP:0005584
